Organism: Gallus gallus
Source: miEAA, miRBase Seed family mature

microRNAs (1):
gga-miR-12293-5p

microRNA set: GCCUCUU
